MLLT10 (MLLT10 histone lysine methyltransferase DOT1L cofactor)
Homo sapiens, RegNetwork

Targets (9):
CDKN1A, BAX, MLLT1, MLLT10, YEATS4, SS18, RGPD5, DOT1L, MDM2
